Organism: Homo sapiens
Source: GenCC gene-disease validity submissions

Genes (1):
- CACNA2D1 (calcium voltage-gated channel auxiliary subunit alpha2delta 1): limited (autosomal recessive, Labcorp Genetics (formerly Invitae)) PMID:25363768 PMID:28097321; limited (autosomal recessive, G2P) PMID:35293990

Disease: developmental and epileptic encephalopathy 110
Identifier: MONDO:0859327
